succinate transmembrane transport
Caenorhabditis elegans, Gene Ontology annotations

The process in which succinate is transported across a membrane.

Identifier: GO:0071422
Synonyms: succinate membrane transport; transmembrane succinate transport
Parent terms: is a succinate transport; is a carboxylic acid transmembrane transport
Aspect: biological process
Evidence codes: IBA biological aspect of ancestor; IEA electronic annotation

Genes annotated directly (1):
- slc-25A10 (Mitochondrial dicarboxylate carrier): involved in, IBA

Genes annotated directly: involved in, IEA (4):
B0285.6, nac-1, nac-2, nac-3
